Organism: Homo sapiens
Source: TISSUES (Jensen lab), knowledge channel; confidence from 1 to 5
Aspect: BrendaTissueOBO

Genes annotated directly: confidence 4, UniProtKB-RC (2664):
A2ABN6_HUMAN, A2M, A8MZD0_HUMAN, AAMP, AATF, ABCA1, ABCB5, ABCB6, ABCF3, ABHD12B, ABHD14B, ABHD17A, ABHD17B, ABHD5, ABHD6, ABI1, ABL2, ACAD10, ACAD8, ACADS, ACE, ACOT11, ACP3, ACP5, ACSBG1,
ACSF2, ACSL5, ACSM3, ACSM6, ACSS2, ACTA1, ACTB, ACTG1, ACTG2, ACTL6A, ACTN1, ACTR3B, ACY1, ADAMTS1, ADAMTS2, ADAMTSL1, ADAT3, ADCK1, ADCK5, ADD2, ADD3, ADGRG1, ADIPOR1, ADK, ADPRS,
ADRA1A, ADRA1D, ADRB2, AEBP1, AFAP1L1, AFF4, AGBL1, AGBL5, AGER, AGPAT2, AGPAT3, AGRN, AHCY, AHCYL1, AHCYL2, AHNAK2, AIF1, AIG1, AKAP12, AKAP14, AKAP9, AKR7A2, AKT1S1, AKT2, AKTIP,
ALDH16A1, ALDH3A2, ALDH6A1, ALG11, ALG12, ALG5, ALG8, ALKBH2, ALKBH4, ALOX12, ALOX12B, ALOX15B, ALS2CL, AMDHD2, AMOTL1, AMPD3, ANAPC11, ANAPC7, ANGPT2, ANGPTL4, ANGPTL7, ANKIB1, ANKLE2, ANKMY2, ANKRD1,
ANKRD13B, ANKRD23, ANKRD46, ANKRD49, ANKS6, ANO4, ANPEP, ANTXR1, ANTXR2, ANXA2, ANXA5, AP1AR, AP1S2, AP2M1, AP3M1, AP3S2, AP4B1, AP4E1, AP5M1, APBB2, APEX1, APOBEC3A, APOBEC3B, APOBEC3G, APOD,
APOL2, APOL3, APOO, APPBP2, APRT, APTX, AQP1, AR, ARF3, ARF4, ARF5, ARF6, ARG2, ARHGAP27, ARHGAP28, ARHGAP30, ARHGDIA, ARHGEF10, ARHGEF11, ARHGEF12, ARHGEF26, ARHGEF28, ARHGEF38, ARHGEF5, ARID1A,
ARL1, ARL14, ARL14EP, ARL3, ARL4A, ARL6IP4, ARL6IP5, ARMC10, ARMC5, ARMC6, ARMC7, ARMC9, ARMCX2, ARMCX3, ARMS2, ARNT, ARPC1B, ARPC2, ARPC3, ARPC4, ARPC4-TTLL3, ARPC5, ASAH1, ASAP3, ASB9,
ASCC2, ASCC3, ASCL4, ASH2L, ASPRV1, ASPSCR1, ASRGL1, ASTE1, ASXL1, ATAD3A, ATG2A, ATG2B, ATG4A, ATG5, ATG9A, ATIC, ATL1, ATOH8, ATP10A, ATP12A, ATP13A1, ATP1A1, ATP1B1, ATP1B2, ATP2B1,
ATP2C1, ATP2C2, ATP5F1E, ATP5MK, ATP6AP2, ATP6V0C, ATP7A, ATPAF1, ATRIP, ATXN2L, AUNIP, AUP1, AURKAIP1, AWAT1, AWAT2, AZGP1, B2M, B2RA73_HUMAN, B3GAT3, B3GNT3, B3GNT6, B4DF76_HUMAN, B4DLE8_HUMAN, B4DMQ9_HUMAN, B4GALT7,
B7Z8C9_HUMAN, B9D1, BACE2, BANK1, BAP1, BAX, BBS10, BBX, BCAP29, BCAT1, BCAT2, BCDIN3D, BCHE, BCL2A1, BCL2L13, BCL9L, BCO1, BDH2, BDKRB1, BGN, BHLHE40, BICD1, BICD2, BID, BIN3,
BIRC7, BLTP1, BLVRA, BMAL1, BMAL2, BMP1, BMPR1B, BMPR2, BMS1, BMX, BNC1, BNIP3L, BOD1L1, BPIFA1, BPIFB1, BPIFC, BPNT2, BRAT1, BRD7, BRD8, BRF1, BSPRY, BTF3, BTG1, BTN3A2,
BTNL3, C10orf90, C11orf24, C11orf52, C14orf119, C18orf32, C18orf54, C1orf174, C1QTNF1, C1R, C2orf42, C5orf46, C9IZ59_HUMAN, CACYBP, CADPS, CADPS2, CALCOCO2, CALD1, CALML3, CALML4, CALML5, CALR, CALU, CAMTA1, CANT1,
CANX, CAP2, CAPN10, CAPN2, CAPN3, CAPNS1, CAPS, CAPZA1, CARD19, CARHSP1, CARM1, CARMIL2, CASC3, CASP14, CASP2, CASP7, CAST, CAVIN3, CBFA2T2, CBLC, CBR1, CBY1, CC2D1B, CCAR1, CCDC134,
CCDC40, CCDC50, CCDC6, CCDC77, CCDC80, CCDC85B, CCDC86, CCDC9, CCHCR1, CCL13, CCL23, CCL27, CCN1, CCN2, CCN3, CCNE2, CCNG1, CCNO, CCPG1, CCT7, CCZ1, CCZ1B, CD109, CD320, CD34,
CD44, CD63, CD68, CD99, CDC16, CDC20, CDC23, CDC25C, CDC26, CDC40, CDC42EP4, CDC42SE1, CDC5L, CDCA2, CDCA4, CDCA8, CDCP1, CDH3, CDH5, CDHR3, CDK1, CDK11A, CDK2AP1, CDKN2A, CDKN2B,
CEACAM1, CEACAM7, CEBPB, CELA1, CELA2A, CELA3A, CEMIP, CENPP, CEP104, CEP164, CEP70, CEP97, CERS2, CERS6, CES2, CES3, CFAP45, CFD, CFLAR, CGAS, CGGBP1, CGN, CHAMP1, CHCHD1, CHCHD3,
CHCHD5, CHD1L, CHD2, CHD4, CHD7, CHD8, CHGA, CHIC2, CHMP2A, CHMP4A, CHN2, CHPF, CHRM5, CHRNA3, CHRNA6, CHRNA7, CHST1, CHST12, CHST2, CIAO1, CIAPIN1, CIB2, CIDEB, CINP, CISH,
CITED1, CKS1B, CLASRP, CLCC1, CLCN2, CLCN3, CLCN4, CLCN5, CLCN6, CLCN7, CLDN14, CLDN2, CLDN20, CLDN5, CLINT1, CLIP3, CLNS1A, CLSPN, CLTB, CLYBL, CMA1, CMC1, CMPK2, CMTM6, CNDP1,
CNFN, CNKSR1, CNOT10, CNOT12, CNOT2, CNOT7, CNP, CNPY2, CNTLN, CNTROB, COA1, COA7, COG2, COG4, COG6, COL19A1, COL1A1, COL1A2, COL27A1, COL3A1, COL4A2, COL5A2, COL6A5, COL7A1, COL9A3,
COLEC11, COMMD1, COMMD4, COMMD5, COMMD9, COMT, COPA, COPE, COPG1, COPS7A, COPS8, COQ10A, COQ3, COQ9, CORO1A, CORO2A, COX15, COX16, COX17, COX20, COX5B, COX7A2, COX7A2L, COX7B2, CPED1,
CPLANE2, CPNE3, CPNE4, CPQ, CPT1C, CPT2, CREB3, CREB3L2, CREB3L3, CREB3L4, CREBL2, CREBRF, CRISP3, CRKL, CROT, CRYBG3, CRYM, CS, CSF1, CSGALNACT2, CSRNP1, CST1, CST6, CSTA, CSTF3,
CTC1, CTH, CTNNA1, CTNNAL1, CTNNB1, CTNNBL1, CTRB2, CTSA, CTSF, CTSG, CTSK, CTSL, CTSZ, CTTNBP2NL, CTU2, CUL1, CUL2, CUL3, CUTC, CWF19L1, CWF19L2, CXCL1, CXCL10, CXCL11, CXCL14,
CXCL5, CXCL8, CXCL9, CXCR3, CXXC1, CXXC5, CYB5D2, CYBRD1, CYC1, CYP2J2, CYP39A1, CYP4F22, CYSTM1, CYTH1, DACT3, DAD1, DAZAP1, DBT, DCAF1, DCAF10, DCAF15, DCAF8, DCBLD2, DCD, DCTN2,
DCTN6, DCUN1D1, DDB1, DDB2, DDI2, DDR2, DDX11, DDX17, DDX19A, DDX19B, DDX21, DDX27, DDX3X, DDX41, DDX50, DDX52, DDX56, DDX6, DEF8, DEFB1, DEFB103A, DEFB103B, DEFB4A, DEFB4B, DENND1C,
DENND3, DENND5A, DEPP1, DERA, DESI2, DGAT1, DGKE, DGKZ, DGLUCY, DHODH, DHRS1, DHRS2, DHRS7, DHRS9, DHX15, DHX35, DHX57, DISP1, DMAP1, DMKN, DMPK, DNAAF10, DNAAF19, DNAH11, DNAH7,
DNAH9, DNAJA2, DNAJB12, DNAJB5, DNAJB6, DNAJC13, DNAJC14, DNAJC15, DNAJC16, DNAJC21, DNAJC25, DNAJC7, DNAL4, DNASE1L2, DNMT3A, DNTTIP2, DOCK10, DOCK5, DPH3, DPH6, DPH7, DPP4, DPP9, DPY19L3, DPYD,
DRAM1, DRG1, DROSHA, DSC1, DSC2, DSC3, DSG1, DSG4, DSN1, DSP, DST, DSTYK, DTD1, DTWD2, DUOXA1, DUSP4, DUSP6, DUSP8, DYNC1I2, DYRK2, DZANK1, DZIP3, E2F1, E2F8, E7EVK2_HUMAN,
EBNA1BP2, EBPL, ECE1, ECHDC1, ECI2, ECM1, ECSCR, EDAR, EDARADD, EDC4, EDEM1, EDEM2, EDNRB, EEF1B2, EEF1D, EFCAB7, EFEMP1, EFNB1, EFR3A, EGLN2, EGR2, EIF1AD, EIF2AK1, EIF3A, EIF3D,
EIF3K, EIF3M, EIF4A3, EIF4E2, EIF5A, ELAPOR1, ELOC, ELOVL3, ELOVL5, ELOVL7, ELP3, ELP5, ELP6, EMC9, EMCN, ENAH, ENDOV, ENGASE, ENHO, ENO1, ENPP1, ENPP3, ENTPD2, ENTPD3, ENTPD6,
ENTR1, ENTREP2, EPHA2, EPHX1, EPHX2, EPN3, EPS8L2, ERAP2, ERBB3, ERBIN, ERGIC2, ERGIC3, ERLIN2, ERN1, ESM1, ESR2, ETAA1, ETS1, ETV5, EVPL, EWSR1, EXD2, EXD3, EXO1, EXOC1,
EXOSC10, EXOSC3, EXOSC4, EXTL1, EYA2, EYA4, EZHIP, F3, F8WBD0_HUMAN, FA2H, FAAP24, FABP5, FADD, FADS1, FADS2, FAHD2A, FAM111A, FAM120C, FAM13A, FAM13B, FAM162A, FAM169A, FAM193B, FAM222B, FAM24B,
FAM76B, FANCF, FANCI, FARP1, FARS2, FASTK, FASTKD5, FAXC, FAXDC2, FBN2, FBXL12, FBXL3, FBXL6, FBXO30, FBXO33, FBXO9, FBXW5, FCER1A, FCGBP, FCGR2B, FCRLA, FCRLB, FGD6, FGF11, FGF13,
FGF8, FGFR3, FGGY, FHOD1, FIBP, FIGNL1, FJX1, FKBP15, FKBP3, FKBP5, FKBP8, FLAD1, FLCN, FLG2, FLNB, FLOT2, FMO4, FN1, FNDC3B, FOCAD, FOLH1, FOSL1, FOSL2, FOXA3, FOXE1,
FOXE3, FOXM1, FOXP4, FRMD5, FRMD6, FSCN3, FTL, FTSJ3, FUCA1, FXR2, FYCO1, FZD3, FZD6, G3BP1, G6PC3, GABPB1, GADD45A, GADD45GIP1, GALC, GALE, GALM, GALNT10, GALNT11, GALNT6, GALT,
GAPT, GAS7, GAST, GATA2, GATAD2A, GBA1, GBP2, GBP3, GCAT, GCC1, GCFC2, GCN1, GCNT2, GDI1, GDPD2, GFER, GFM2, GFOD1, GFOD2, GFUS, GGCT, GGH, GHITM, GIMAP2, GIMAP6,
GINS1, GINS3, GIT2, GJB1, GJB3, GJB4, GJB6, GKAP1, GLIPR2, GLMP, GLRX, GLRX3, GLRX5, GLT8D2, GLTP, GLUD2, GLYCTK, GNAQ, GNB2, GNG2, GNG7, GNPDA1, GNPDA2, GNS, GOLGB1,
GOLPH3, GON4L, GOT2, GP1BA, GPAA1, GPATCH3, GPATCH4, GPATCH8, GPC4, GPI, GPR137B, GPR143, GPR157, GPRC5D, GPS1, GPX2, GRB14, GRB2, GRB7, GREB1, GRHL3, GRINA, GRIPAP1, GRK5, GRTP1,
GSDMC, GSTCD, GTF2B, GTF2E2, GTF2H2, GTF2H2C, GTF3C5, GTF3C6, GTPBP10, GTPBP8, GYG1, GYG2, GYS1, H0YGG7_HUMAN, H3BML4_HUMAN, HAGHL, HARS2, HAS3, HAUS4, HAUS6, HAX1, HCK, HDAC11, HDAC3, HDHD3,
HEATR6, HECTD3, HEMK2, HENMT1, HERC3, HERC6, HERPUD1, HERPUD2, HEXB, HEXIM2, HGD, HGS, HHIP, HHLA2, HIGD1A, HIGD2A, HINT1, HIRIP3, HKDC1, HMG20B, HMGB2, HNMT, HNRNPA0, HNRNPA1L2, HNRNPAB,
HNRNPDL, HNRNPH1, HNRNPH3, HNRNPL, HNRNPU, HOXA1, HOXB13, HOXB7, HPF1, HPGD, HPS6, HPSE2, HR, HRH1, HRH2, HRNR, HS3ST1, HSD17B14, HSD17B2, HSD17B6, HSD17B7, HSD3B1, HSP90AB1, HSP90B1, HSPA4,
HSPA6, HSPA8, HSPB1, HSPB6, HSPBAP1, HSPD1, HSPG2, HTATIP2, HTR2B, IARS2, IBTK, ICAM2, ID1, ID3, IDH1, IDH2, IDH3G, IDI1, IDS, IER3, IFFO1, IFI30, IFI35, IFI6, IFIT1,
IFIT3, IFITM3, IFNGR1, IFNGR2, IFT38, IGF1R, IGFBP1, IGFBP3, IKBIP, IKBKG, IL11, IL13RA2, IL15, IL17RE, IL1B, IL1RAP, IL20RB, IL23R, IL33, IL36G, IL36RN, IL38, ILDR1, ILK, IMPA2,
ING1, ING5, INKA1, INPP4B, INPP5F, INSIG1, INSR, INTS1, INTS3, INTS7, IP6K2, IPCEF1, IPO4, IQCN, IRAK2, IRF2, IRF4, IRX4, ISL1, ISM1, ITFG1, ITGA2, ITGA4, ITGA6, ITGAV,
ITGB1, ITGB3, ITGB5, ITGB6, ITPKB, ITPRID2, IVL, IWS1, J3QL51_HUMAN, JAG1, JAM2, JMJD6, JOSD1, JPT2, JTB, KANSL1L, KAT2A, KAT7, KCNAB2, KCNB1, KCNC3, KCNIP2, KCNJ2, KCNMA1, KCNMB2,
KCNN2, KCNN4, KCNS1, KCNS3, KCTD1, KDELR1, KDELR2, KDM1A, KEAP1, KEL, KGD4, KHDRBS3, KIAA0586, KIAA1217, KIF20A, KIF22, KISS1, KLC4, KLF15, KLF2, KLHL7, KLK10, KLK11, KLK13, KLK2,
KLK3, KLK5, KLK7, KPLCE, KRABD2, KRCC1, KRT1, KRT10, KRT14, KRT16, KRT19, KRT2, KRT24, KRT31, KRT32, KRT33A, KRT33B, KRT34, KRT35, KRT38, KRT39, KRT40, KRT6A, KRT6B, KRT6C,
KRT7, KRT71, KRT73, KRT74, KRT75, KRT79, KRT80, KRT81, KRT83, KRT84, KRTAP1-1, KRTAP1-3, KRTAP1-5, KRTAP10-1, KRTAP10-10, KRTAP10-11, KRTAP10-12, KRTAP10-2, KRTAP10-3, KRTAP10-4, KRTAP10-5, KRTAP10-6, KRTAP10-7, KRTAP10-8, KRTAP10-9,
KRTAP11-1, KRTAP12-1, KRTAP12-2, KRTAP12-3, KRTAP12-4, KRTAP13-1, KRTAP13-2, KRTAP13-4, KRTAP15-1, KRTAP17-1, KRTAP19-1, KRTAP19-2, KRTAP19-3, KRTAP19-4, KRTAP19-5, KRTAP19-6, KRTAP19-7, KRTAP19-8, KRTAP2-1, KRTAP2-2, KRTAP2-3, KRTAP2-4, KRTAP20-1, KRTAP20-2, KRTAP20-3,
KRTAP20-4, KRTAP21-1, KRTAP21-2, KRTAP22-1, KRTAP22-2, KRTAP24-1, KRTAP25-1, KRTAP26-1, KRTAP27-1, KRTAP3-1, KRTAP3-2, KRTAP3-3, KRTAP4-1, KRTAP4-11, KRTAP4-12, KRTAP4-2, KRTAP4-3, KRTAP4-4, KRTAP4-5, KRTAP4-6, KRTAP4-7, KRTAP4-8, KRTAP4-9, KRTAP5-1, KRTAP5-10,
KRTAP5-11, KRTAP5-2, KRTAP5-3, KRTAP5-4, KRTAP5-5, KRTAP5-6, KRTAP5-7, KRTAP5-8, KRTAP5-9, KRTAP6-1, KRTAP6-3, KRTAP8-1, KRTAP9-2, KRTAP9-3, KRTAP9-4, KRTAP9-8, KRTAP9-9, KRTCAP2, KRTCAP3, KTI12, L3HYPDH, LAD1, LAMA3, LAMB3, LAMC1,
LAMC2, LAMTOR1, LAMTOR4, LASP1, LBR, LCE2B, LCE3D, LCE6A, LCMT2, LCN1, LCP1, LCP2, LDAF1, LEF1, LEPROT, LETM1, LGALS1, LGALS3, LGALS4, LGALS7, LGALS7B, LGALS8, LGALS9, LIAS, LIG3,
LIG4, LIN54, LIPG, LIPK, LIPM, LIPN, LITAF, LMBRD2, LMF1, LMF2, LMNA, LNX1, LOC440335, LORICRIN, LOX, LOXL1, LPAR6, LPCAT3, LRCH4, LRFN4, LRP1, LRP11, LRP12, LRRC41, LRRC57,
LRRCC1, LRRFIP2, LRRN4CL, LRRTM3, LRSAM1, LSG1, LTAP1, LTF, LTV1, LUC7L2, LUM, LXN, LYNX1, LYPD3, LZTS2, MAD2L2, MAFF, MAGEA1, MAGEA10, MAGEA11, MAGEA2, MAGEA2B, MAGEA3, MAGED1, MAGI3,
MAN2B1, MAN2C1, MANEAL, MAP2K2, MAP3K10, MAP3K6, MAP3K9, MAP7D3, MAPK9, MAPKAPK3, MARCHF1, MARCHF2, MARCHF7, MARVELD3, MAT2B, MATR3, MBD1, MBP, MC1R, MC2R, MCAM, MCFD2, MCM8, MDM4, ME1,
MED17, MED20, MED22, MED31, MED6, MELK, MELTF, MEOX2, MEP1B, MEPCE, MESD, METTL25, MFAP1, MFGE8, MFN1, MFSD1, MFSD11, MFSD12, MGAM, MGAT5B, MGST1, MIA, MIA2, MICAL1, MICAL2,
MICU1, MID1, MIDEAS, MIEF2, MIF, MIGA1, MITF, MKRN1, MKRN2, MLANA, MLEC, MLL4_HUMAN, MLLT10, MLLT6, MLPH, MLST8, MMP14, MMRN1, MMS22L, MOAP1, MOB3A, MON2, MORF4L1, MOV10, MOXD1,
MPV17, MPV17L2, MPZ, MREG, MRGBP, MRM1, MRM3, MRPL1, MRPL10, MRPL2, MRPL22, MRPL43, MRPL50, MRPL53, MRPL54, MRPS12, MRPS15, MRPS18A, MRPS2, MRPS26, MRPS31, MRRF, MS4A12, MSANTD4, MSI2,
MSMP, MSRB1, MST1R, MSTO1, MT1H, MTAP, MTBP, MTDH, MTG1, MTIF3, MTMR14, MTREX, MTRF1L, MTSS2, MTUS1, MTX3, MUC12, MUC3A, MUC4, MUC5AC, MUC5B, MUC6, MUL1, MVK, MXRA7,
MYDGF, MYH7B, MYL10, MYL12A, MYL12B, MYL2, MYLK, MYO10, MYO18A, MYO1B, MYO5A, MYO7A, MYSM1, MZF1, NAA11, NAA25, NAA38, NAB2, NABP1, NABP2, NACA2, NACC1, NACC2, NAGK, NAGLU,
NAMPT, NAV1, NAV2, NBL1, NBN, NBPF15, NCAPG, NCAPG2, NCAPH2, NCBP3, NCKIPSD, NCR3LG1, NDN, NDOR1, NDRG1, NDST1, NDUFA13, NDUFAB1, NDUFB10, NDUFB5, NDUFB6, NDUFC1, NDUFS3, NDUFS6, NEDD4L,
NEIL3, NEK2, NELFCD, NELFE, NET1, NF2, NFIB, NHEJ1, NIF3L1, NINJ1, NIP7, NIPAL3, NIPBL, NKRF, NKX3-1, NME4, NMRAL1, NMT1, NMT2, NOD1, NOG, NOL4L, NOL6, NOL9, NONO,
NOP16, NOP58, NOS2, NOTCH1, NOX1, NOX5, NPM2, NPM3, NPPA, NPR3, NPRL2, NPTN, NR1H2, NR2C2, NR3C1, NR4A1, NR4A2, NRBF2, NREP, NRIP1, NSMCE4A, NSUN3, NT5C3A, NT5DC1, NT5DC3,
NTAN1, NTF4, NTM, NTMT1, NTPCR, NUCLEOLIN, NUDC, NUDT16L1, NUP133, NUP160, NUP188, NUP205, NUP35, NUP62, NUP93, NXF2, NXF2B, NXPE2, OCA2, OCIAD2, ODAPH, ODF2L, OGA, OGFOD3, OGFR,
OGT, OLFML2B, OLFML3, OPTN, OR51E1, OR51E2, ORAI1, ORMDL2, OSBPL10, OSBPL11, OSBPL8, OSER1, OTOGL, OTUB1, OTUD5, OTUD7B, OTULIN, OVCA2, OXER1, P2RX2, P2RX7, P2RY11, P2RY12, P2RY2, P3H1,
P4HA3, P4HB, P4HTM, PA2G4, PABPC4, PABPN1, PACSIN2, PACSIN3, PADI1, PADI2, PADI3, PAEP, PAFAH2, PAG1, PAGE1, PAIP1, PAK1IP1, PALB2, PAM16, PAN3, PAQR5, PARD3B, PARG, PARP10, PARVB,
PATJ, PAX3, PAXIP1, PCBP1, PCCB, PCDHB13, PCDHGC3, PCM1, PCMT1, PCMTD1, PDCD10, PDCD4, PDE11A, PDE4D, PDE5A, PDE9A, PDGFC, PDIA3, PDK1, PDK2, PDK3, PDLIM3, PDLIM5, PDLIM7, PDSS1,
PDZRN3, PEA15, PEF1, PELO, PEMT, PEPD, PERP, PEX26, PEX3, PFDN2, PFDN4, PFKP, PFN2, PGAM1, PGAP6, PGK1, PGM1, PGM2, PGPEP1, PHACTR4, PHAX, PHB2, PHC2, PHETA1, PHF10,
PHF12, PHF19, PHIP, PHLDA2, PHLDA3, PHLDB2, PHTF1, PI3, PI4K2A, PI4K2B, PIAS4, PICK1, PID1, PIGB, PIGG, PIGT, PIGZ, PIH1D1, PIH1D2, PIK3C2G, PIN4, PIP, PITPNB, PITPNC1, PKD1L2,
PKP1, PLA1A, PLA2G2A, PLAAT4, PLAT, PLAUR, PLB1, PLCH2, PLCXD1, PLCXD3, PLD2, PLEKHB1, PLEKHB2, PLEKHG4, PLEKHG5, PLEKHM3, PLK2, PLOD1, PLOD2, PLPP1, PLS3, PLTP, PLXDC1, PM20D1, PMVK,
PNISR, PNMA1, PNN, PNPLA3, PNPLA5, PNPT1, PNRC1, PNRC2, POF1B, POGLUT2, POLB, POLE4, POLH, POLI, POLR1G, POLR2B, POLR2D, POM121, PON2, POT1, POTED, POTEE, POU2F1, PPAN, PPFIBP1,
PPHLN1, PPIB, PPL, PPM1D, PPM1G, PPM1M, PPME1, PPP1CB, PPP1R14B, PPP1R14C, PPP1R14D, PPP1R2, PPP1R3B, PPP1R3F, PPP3CC, PPP4R1, PPP4R3A, PPP6R1, PPP6R2, PPT1, PPT2, PRAC1, PRAME, PRDM10, PRDX2,
PRELID1, PRELID2, PREP, PRKCD, PRLR, PRMT5, PRMT9, PRNP, PROCR, PRPF38B, PRPF40B, PRR5, PRR7, PRRC2C, PRSS1, PRSS27, PRSS33, PRSS8, PSAP, PSAPL1, PSCA, PSEN1, PSMA1, PSMA5, PSMA6,
PSMB2, PSMB3, PSMB4, PSMB5, PSMC1, PSMC4, PSMD2, PSMD3, PSMD5, PSMD7, PSMD8, PSME1, PSORS1C2, PSPC1, PSRC1, PTAR1, PTBP1, PTEN, PTGDS, PTGS2, PTK2, PTK6, PTMA, PTN, PTPDC1,
PTPN23, PTPRA, PTPRG, PTX3, PUS10, PUS7L, PUSL1, PXDC1, PYCARD, PYCR2, PYGB, PYGL, PYY, QKI, QRICH1, QTGAL, R3HDM4, RAB11FIP5, RAB18, RAB23, RAB24, RAB25, RAB27A, RAB27B, RAB2A,
RAB2B, RAB30, RAB31, RAB37, RAB38, RAB4A, RAB5B, RAB6B, RAB8A, RAB8B, RABIF, RABL3, RAC1, RACK1, RAD51D, RADIL, RAI14, RALGAPA1, RAMAC, RAN, RANBP1, RANBP6, RANBP9, RANGRF, RAP1A,
RAPGEF1, RARRES1, RARRES2, RASD2, RASGRP3, RASL12, RASSF4, RASSF6, RBBP4, RBBP9, RBCK1, RBM14-RBM4, RBM25, RBM28, RBM4, RBM44, RBMS2, RBPMS2, RCAN3, RDH11, RDH16, REEP5, RENBP, RER1, RET,
RETREG2, RFC1, RFC5, RGS1, RGS20, RGS7BP, RHBDF2, RHCG, RHEB, RHOC, RHOF, RHOQ, RHOT2, RIC8A, RIDA, RIGI, RIPK1, RIPK2, RIPK3, RLN1, RLN2, RMI1, RMI2, RMND1, RNASE1,
RNASE7, RNASEH2B, RNASEK, RNF11, RNF111, RNF115, RNF14, RNF144B, RNF186, RNF20, RNF213, RNF216, RNF31, RNF4, RNF40, RNGTT, RNPS1, RO60, ROBO1, RORA, RPA1, RPE, RPE65, RPF2, RPL13A,
RPL14, RPL15, RPL17, RPL21, RPL23A, RPL27, RPL3, RPL31, RPL35, RPL36, RPL37A, RPL38, RPL41, RPL5, RPL7, RPL7A, RPL8, RPLP2, RPN1, RPP14, RPP25, RPP25L, RPS10, RPS11, RPS12,
RPS14, RPS15A, RPS17, RPS19BP1, RPS25, RPS26, RPS27A, RPS28, RPS3, RPS3A, RPS6, RPTN, RRM2, RRP9, RSRC1, RSU1, RTL10, RTP4, RUNX3, RUSC1, RUSC2, RUSF1, RXYLT1, S100A1, S100A10,
S100A11, S100A12, S100A13, S100A16, S100A2, S100A4, S100A7, S100A7A, S100A8, S100A9, S100B, S100Z, S1PR1, S1PR5, SACK1H, SACS, SAMD9, SAMD9L, SAMM50, SAP18, SAR1A, SARNP, SART3, SAT1, SAXO6,
SBNO2, SBSN, SCAF11, SCAMP2, SCAND1, SCAPER, SCARB1, SCARF1, SCARF2, SCD, SCD5, SCFD2, SCIN, SCN5A, SCNN1A, SCNN1B, SCNN1D, SCRN2, SDF4, SDR16C5, SEC11A, SEC31A, SEC61G, SECISBP2L, SEL1L3,
SELE, SELENOS, SEMG1, SEPHS2, SEPSECS, SEPTIN11, SERBP1, SERPINA12, SERPINA3, SERPINA5, SERPINB1, SERPINB13, SERPINB5, SERPINB8, SERPINE2, SERPINH1, SF1, SF3B3, SFN, SFRP4, SFSWAP, SFXN1, SGK1, SGPL1, SH2D4A,
SH3BGRL3, SH3GLB1, SHARPIN, SHISA3, SHQ1, SIAH1, SIKE1, SIL1, SIRPA, SIRPB1, SIRT1, SKIL, SKP1, SLA2, SLAIN2, SLC10A7, SLC13A1, SLC13A4, SLC16A10, SLC20A1, SLC23A1, SLC23A2, SLC24A5, SLC25A10, SLC25A15,
SLC25A17, SLC25A20, SLC25A22, SLC25A27, SLC25A3, SLC25A33, SLC25A35, SLC25A38, SLC25A44, SLC25A45, SLC25A46, SLC26A2, SLC29A3, SLC2A12, SLC2A4RG, SLC2A5, SLC2A8, SLC35B1, SLC35B4, SLC35D2, SLC35E2B, SLC35H1, SLC38A12, SLC39A2, SLC39A9,
SLC41A2, SLC44A2, SLC45A2, SLC45A3, SLC48A1, SLC49A4, SLC4A4, SLC4A7, SLC52A2, SLC6A6, SLC71A2, SLC71A3P, SLC7A8, SLC9A4, SLC9A8, SLCO2A1, SLFN11, SLIRP, SLITRK6, SLURP1, SMAD3, SMAD7, SMCO3, SMIM14, SMIM15,
SMN1, SMN2, SMS, SMU1, SNAI2, SNAPC1, SNAPC2, SNAPC3, SNN, SNRNP200, SNRNP48, SNRNP70, SNX11, SNX3, SNX33, SNX4, SNX7, SNX9, SOCS6, SOX10, SOX11, SOX12, SP110, SP8, SPARC,
SPATA2, SPATA20, SPC25, SPCS2, SPDEF, SPECC1, SPESP1, SPHK1, SPHK2, SPINK5, SPINK6, SPINK9, SPIRE2, SPMIP8, SPNS1, SPRR1A, SPRR1B, SPRR2B, SPRR2D, SPRR2E, SPRR2G, SPRR3, SPRY2, SQSTM1, SRBD1,
SRC, SREBF2, SRI, SRM, SRP14, SRP19, SRP68, SRP9, SRPX, SRSF5, SRSF7, SSR3, SSX1, SSX2B, SSX5, ST13, ST14, ST3GAL1, ST3GAL5, ST6GAL1, ST6GALNAC2, STAP2, STARD13, STARD3, STARD7,
STAU1, STEAP1, STEAP2, STIP1, STK24, STK35, STOML2, STOX1, STRA13, STRA6, STUB1, STX19, STX4, STXBP1, STXBP6, STYX, SUB1, SUGCT, SULF1, SULF2, SULT2B1, SUMF1, SUMF2, SUMO2, SUPT20H,
SURF1, SUSD2, SWAP70, SYAP1, SYNGR2, SYPL1, SYTL4, TACC2, TACC3, TADA1, TADA3, TAF1A, TAF3, TAF5, TAF7, TAMALIN, TAMM41, TAPBPL, TASP1, TAX1BP1, TBC1D17, TBC1D20, TBC1D9B, TBX22, TBXA2R,
TCAF1, TCAP, TCEA2, TCEAL3, TCEANC, TCERG1, TCF12, TCF19, TCF4, TCF7, TCOF1, TDP2, TEAD2, TEAD4, TECR, TENT5A, TERF2IP, TES, TEX264, TFAP2A, TFAP2B, TFAP2C, TFDP2, TFIP11, TGFB3,
TGFBR1, TGM1, TGM2, TGM4, TGOLN2, THAP1, THAP10, THAP12, THAP8, THBS1, THNSL2, THOC7, THRSP, TIGD5, TIMM9, TIMP2, TJAP1, TK1, TLL1, TLR2, TLR5, TM4SF20, TMCC1, TMED3, TMED4,
TMED9, TMEM106B, TMEM106C, TMEM11, TMEM126A, TMEM134, TMEM147, TMEM14C, TMEM156, TMEM161A, TMEM167B, TMEM168, TMEM170A, TMEM171, TMEM182, TMEM184B, TMEM185B, TMEM192, TMEM196, TMEM204, TMEM208, TMEM214, TMEM237, TMEM248, TMEM254,
TMEM260, TMEM263, TMEM35A, TMEM39A, TMEM44, TMEM45A, TMEM53, TMEM68, TMEM69, TMEM71, TMEM79, TMEM9, TMEM91, TMIGD1, TMPRSS2, TMTC3, TMTC4, TMX3, TNFAIP1, TNFAIP2, TNFRSF10D, TNFRSF14, TNFRSF25, TNFRSF6B, TNS1,
TOB1, TOMM34, TOMM40, TOMM40L, TOMM6, TOMM70, TOP3B, TOR1A, TOR3A, TOR4A, TP53I3, TP63, TP73, TPD52, TPM2, TPM3, TPM4, TPRA1, TPST1, TPT1, TRA2A, TRA2B, TRAF1, TRAF2, TRAFD1,
TRAK2, TRAPPC11, TRAPPC2, TRAPPC5, TRAPPC9, TRIM16, TRIM28, TRIM32, TRIM44, TRIM63, TRMO, TRMT1, TRMT10C, TRMT112, TRMT2B, TRPC4AP, TRPM4, TRPM8, TRPS1, TRPV2, TRPV4, TSC2, TSC22D3, TSC22D4, TSEN2,
TSEN34, TSLIG3C, TSPAN14, TSPAN3, TSPAN31, TSR2, TTC38, TTC5, TTI2, TUBA1A, TUBA1B, TUBA1C, TUBA3C, TUBA3D, TUBB2A, TUBB4B, TUBG1, TUSC3, TWF1, TWF2, TWNK, TXNDC17, TXNRD2, TYMS, TYR,
TYRO3, TYRP1, TYW1, TYW2, U2AF2, UAP1L1, UBA2, UBAC1, UBAP2L, UBE2A, UBE2D1, UBE2E2, UBE2G1, UBE2M, UBE2O, UBE2Q1, UBE2S, UBE2Z, UBE3A, UBE3B, UBLCP1, UBXN1, UBXN4, UBXN6, UCN2,
UFD1, UGDH, UGP2, UGT2A1, UGT2B17, UHMK1, UIMC1, ULBP2, UPP1, UQCC5, UQCRC2, UQCRQ, URGCP, USB1, USP14, USP15, USP19, USP3, USP30, USP31, USP36, USP38, USP39, USP48, USP54,
UTP15, UTP18, UTP6, UVSSA, VANGL1, VARS2, VASP, VAT1, VAV3, VCAM1, VCL, VCPKMT, VDAC1, VDAC3, VDR, VEGFC, VEPH1, VEZT, VIP, VIPAS39, VIPR1, VIRMA, VPS25, VPS26C, VPS35,
VPS37A, VPS45, VPS4A, VPS4B, VPS50, VPS54, VRK3, VSIG10, VTCN1, VWA1, VWF, WARS1, WASHC3, WDFY1, WDHD1, WDR12, WDR26, WDR55, WDR77, WDR83OS, WFDC1, WFDC5, WIPF1, WIPI1, WIPI2,
WIZ, WLS, WNT7B, WWC2, XAF1, XKR8, XPO6, XRCC6, YIPF3, YIPF4, YIPF5, YRDC, YTHDC1, YTHDF1, YWHAB, YWHAH, YWHAQ, YWHAZ, YY1AP1, ZBED3, ZBTB10, ZBTB20, ZBTB3, ZBTB46, ZBTB7B,
ZBTB8A, ZC3H14, ZC3H7A, ZC3H8, ZC3HAV1, ZDHHC11, ZDHHC7, ZFAND5, ZFAT, ZFPM2, ZFYVE16, ZFYVE21, ZGLP1, ZKSCAN2, ZMYND19, ZNF100, ZNF18, ZNF180, ZNF200, ZNF207, ZNF211, ZNF266, ZNF274, ZNF280D, ZNF281,
ZNF292, ZNF3, ZNF30, ZNF300, ZNF335, ZNF343, ZNF385A, ZNF385B, ZNF385D, ZNF394, ZNF419, ZNF426, ZNF43, ZNF45, ZNF48, ZNF485, ZNF503, ZNF510, ZNF513, ZNF552, ZNF561, ZNF567, ZNF57, ZNF577, ZNF580,
ZNF598, ZNF608, ZNF609, ZNF610, ZNF615, ZNF622, ZNF626, ZNF638, ZNF644, ZNF655, ZNF667, ZNF668, ZNF672, ZNF684, ZNF697, ZNF703, ZNF705B, ZNF705D, ZNF71, ZNF740, ZNF746, ZNF747, ZNF768, ZNF776, ZNF781,
ZNF814, ZNF830, ZNF879, ZNHIT3, ZPR1, ZRANB1, ZRANB2, ZRANB3, ZSCAN12, ZSCAN18, ZSWIM8, ZWILCH, ZXDC, ZYX

Term: integument
Something that covers or encloses; especially: an enveloping layer (as a skin, membrane, or husk) of an organism or one of its parts.
Identifier: BTO:0000634
Parent terms: part of whole body
Child terms with annotated genes: epithelium (734); mucosa (274); skin (1799)
